Set: Placental Insufficiency
Species: Homo sapiens
Database: Harmonizome dataset DisGeNET Gene-Disease Associations
Description: A placenta disease that is characterized by insufficient blood flow to the placenta during pregnancy. (Human Disease Ontology, DOID_3891)
Link: https://www.disgenet.org/browser/0/1/0/C0032051
Set type: disease
Association: gene-disease associations curated from genetic association studies
Measurement: genetic association by data aggregation from genome-wide association and other genetic association studies

Genes (44):
ANXA5, TSPY10, CITED1, SLC2A1, IGFBP1, PON1, HTRA3, PDX1, IGF1, SRY, TSPY3, NFE2, VWF, DUSP9, HMOX1, IL1B, HIF1A, CYP19A1, EPO, EMP2, FGR, FPR2, AFP, GRIN1, PAPPA,
LEP, AGTR1, SENP2, GRIN2A, IL23A, KDR, ITGA2, PPARGC1A, DLX3, ESX1, UROD, VEGFA, PGF, LGALS13, F5, SERPINE1, GRIN2B, THBD, TSPY1
